GOBP_STEROL_METABOLIC_PROCESS
Homo sapiens, MSigDB 2026.2.Hs, GO biological process

sterol metabolic process

Exact source: GO:0016125

Members (144):
NR1H4, PIP4P1, SREBF2, ERLIN2, UGT1A5, LIPA, AKR1D1, CYP8B1, CYP7A1, ABCA5, ABCA1, IL4, CYP11A1, SCARF1, CYP39A1, PRKAG2, MBTPS1, MVK, EPHX2, CES1, IDI1, PPARD, LDLR, DHCR7, CYP19A1,
MIR342, ABCG1, EBPL, CYP3A4, ANGPTL3, MVD, TTC39B, SQLE, CYP11B2, SULT2B1, MIR548P, CETP, CHLSN, G6PD, STARD4, MIR182, SULT1C3, ACADL, CYP46A1, APOA4, SC5D, APOF, UGT1A6, PRKAA1, APOE,
APOL2, UGT1A4, APOA1, PRKACA, CYP21A2, MARCHF6, AQP8, OSBPL1A, HMGCR, SULT2A1, GBA1, MIR185, FMO5, CYP2D6, AGT, AADAC, TSKU, KPNB1, GPR146, QKI, CYP2C9, CH25H, NSDHL, MAPK1, FGF1,
GBA2, ACAA2, NPC1L1, CLN8, UGT1A8, MBTPS2, HMGCS1, SREBF1, DGAT2, SOAT1, LBR, CYP11B1, FDXR, INSIG2, FAXDC2, CYP7B1, MIR96, MIR27B, ACADVL, LDLRAP1, CYP1B1, CYP1A2, GNB3, PAQR3, DGKQ,
LCAT, MSMO1, LPCAT3, FDPS, PMVK, UGT1A10, STARD3, CYP27A1, STAR, LSS, NR0B2, MIR27A, MIR98, UGT1A1, CYP51A1, INSIG1, ACLY, FDX1, ERLIN1, PLPP6, AGTR1, APOB, EBP, APOA5, GNAI1,
SOAT2, HSD17B7, SEC14L2, UGT1A9, ARV1, LIPE, CYP4V2, TM7SF2, UGT1A3, UGT1A7, HDLBP, SCAP, ABCG4, MIR30C1, CLN6, FDFT1, SNX17, OSBPL5, DHCR24
